Organism: Mus musculus
Source: MSigDB 2026.2.Mm, Mammalian Phenotype Ontology

Members (5):
Fech, Abcb4, Pctp, Cebpa, Abcb11

Set: MP_ABNORMAL_BILE_CANALICULUS_MORPHOLOGY
any structural anomaly of the intercellular channels that take up bile from hepatocytes and transport it to the bile ducts
Exact source: MP:0008991
